# mesenchymal stromal cell of Wharton's jelly, placenta full term

Organism: Homo sapiens
Source: Human Reference Atlas ASCT+B tables
Organ: placenta full term
References: doi:10.3390/cells1041061; doi:10.1016/j.jcyt.2017.03.001; doi:10.1186/s13287-017-0757-1; doi:10.1095/biolreprod51.4.739; doi:10.1095/biolreprod.108.075226

Gene markers (4):
CD44, ENG, NT5E, THY1

Located in: mesenchyme of umbilical cord (Wharton's jelly)
